Relations of Homo sapiens TAGLN2 in curated interaction databases, through Pathway Commons

TAGLN2 interacts with AAR2 (BioGRID) [PMID 28515276]; ACAA2 (BioGRID) [PMID 26344197]; ACE2 (BioGRID) [PMID 36057605]; ACTB (IntAct/BioGRID) [PMID 21577206, 34079125]; ACTC1 (BioGRID) [PMID 30890647]; ACTR6 (IntAct) [PMID 17353931]; AGR2 (BioGRID) [PMID 30575818, 31436131]; AHCYL1 (BioGRID) [PMID 22939629]; AIMP2 (BioGRID) [PMID 35546148]; ALDOA (BioGRID) [PMID 26344197]; ALDOC (BioGRID) [PMID 26344197]; APP (BioGRID) [PMID 21832049]; ARL8A (BioGRID) [PMID 26344197]; ASS1 (BioGRID) [PMID 26344197]; ATF2 (IntAct/BioGRID) [PMID 22304920]; ATG16L1 (BioGRID) [PMID 30196744]; ATG5 (IntAct) [PMID 17353931]; ATOX1 (BioGRID) [PMID 26344197]; ATP5F1B (BioGRID) [PMID 26344197]; BAG1 (BioGRID) [PMID 34428256]; BAP1 (BioGRID) [PMID 35446349]; BIRC3 (BioGRID) [PMID 30948266]; BMI1 (IntAct) [PMID 34316702]; BRD2 (IntAct/BioGRID) [PMID 26496610]; CACYBP (BioGRID) [PMID 26344197].
TAGLN2 interacts with CALCOCO2 (BioGRID) [PMID 33545068]; CCNF (BioGRID) [PMID 36114006]; CDC73 (BioGRID) [PMID 27462432]; CDH1 (BioGRID) [PMID 25468996]; CDK2 (IntAct/BioGRID) [PMID 17353931, 21319273]; CDK9 (BioGRID) [PMID 26209609]; CFL1 (BioGRID) [PMID 26344197]; CFTR (IntAct/BioGRID) [PMID 26618866, 29924966, 31324722, 36012204]; CHMP4C (BioGRID) [PMID 31586073]; CLIC3 (BioGRID) [PMID 26344197]; CLIC4 (BioGRID) [PMID 26344197]; COTL1 (BioGRID) [PMID 26344197]; CPLX1 (BioGRID) [PMID 22939629]; CRIP1 (BioGRID) [PMID 26344197]; CUL3 (BioGRID) [PMID 35563538]; CUL7 (BioGRID) [PMID 24711643]; DAZAP1 (BioGRID) [PMID 26344197]; DHX36 (BioGRID) [PMID 22939629]; DLST (IntAct/BioGRID) [PMID 29128334]; DNM1L (IntAct/BioGRID) [PMID 29128334]; DNM2 (IntAct) [PMID 32814053]; DOCK8 (IntAct/BioGRID) [PMID 32203420]; DPF2 (BioGRID) [PMID 28533407]; DUSP21 (BioGRID) [PMID 28675297]; DUSP22 (BioGRID) [PMID 27432908].
TAGLN2 interacts with DUSP28 (BioGRID) [PMID 27432908]; DUT (BioGRID) [PMID 26344197]; ECI1 (BioGRID) [PMID 26344197]; EEF2 (BioGRID) [PMID 26344197]; EFTUD2 (BioGRID) [PMID 28515276]; EHD2 (IntAct/BioGRID) [PMID 21988832]; EIF1B (IntAct/BioGRID) [PMID 17353931]; EIF5A2 (BioGRID) [PMID 26344197]; EIF5AL1 (BioGRID) [PMID 26344197]; ELOVL1 (BioGRID) [PMID 35271311]; EMC1 (BioGRID) [PMID 27342126]; ENO1 (BioGRID) [PMID 26344197]; ENO2 (BioGRID) [PMID 26344197]; ENO3 (BioGRID) [PMID 26344197]; EPB41 (IntAct/BioGRID) [PMID 17353931]; EZH2 (BioGRID) [PMID 36517590]; EZR (BioGRID) [PMID 26344197]; FABP3 (BioGRID) [PMID 26344197]; FABP5 (BioGRID) [PMID 26344197]; FABP7 (BioGRID) [PMID 26344197]; FANCD2 (BioGRID) [PMID 31180492]; FKBP1A (BioGRID) [PMID 26344197]; FKBP1B (BioGRID) [PMID 26344197]; FKBP2 (BioGRID) [PMID 26344197]; FN1 (BioGRID) [PMID 19738201].
TAGLN2 interacts with FOLR1 (BioGRID) [PMID 34185411]; FOXO1 (BioGRID) [PMID 36964488]; FTSJ1 (IntAct) [PMID 17353931]; GABARAPL1 (IntAct) [PMID 20562859]; GBF1 (BioGRID) [PMID 31519766]; GDAP1 (IntAct) [PMID 32814053]; GDI1 (BioGRID) [PMID 26344197]; GPX4 (BioGRID) [PMID 26344197]; GSTO1 (BioGRID) [PMID 26344197, 35831314]; GSTO2 (BioGRID) [PMID 26344197]; H2AX (IntAct) [PMID 20000738]; H2BC10 (IntAct/BioGRID) [PMID 25281560]; H2BC4 (IntAct/BioGRID) [PMID 25281560]; H2BC6 (IntAct/BioGRID) [PMID 25281560]; H2BC7 (IntAct/BioGRID) [PMID 25281560]; H2BC8 (IntAct/BioGRID) [PMID 25281560]; HEXIM1 (BioGRID) [PMID 29845934]; HINT1 (BioGRID) [PMID 26344197]; HLA-B (IntAct) [PMID 17353931]; HNF4A (BIND) [PMID 14988562]; HSD17B10 (IntAct/BioGRID) [PMID 26344197, 29128334]; HSDL2 (BioGRID) [PMID 26344197]; HSPA1A (BioGRID) [PMID 32687490]; HSPA1B (BioGRID) [PMID 32687490]; HSPA4 (BioGRID) [PMID 26344197].
TAGLN2 interacts with HSPA4L (BioGRID) [PMID 26344197]; HSPA5 (IntAct/BioGRID) [PMID 26496610, 36042349]; HSPA7 (BioGRID) [PMID 32687490]; HSPE1 (BioGRID) [PMID 26344197]; HSPH1 (BioGRID) [PMID 26344197]; HTT (IntAct) [PMID 32814053]; IGBP1 (BioGRID) [PMID 22939629]; IKBKE (IntAct) [PMID 17353931]; INS (BioGRID) [PMID 32457219]; ITGA4 (BioGRID) [PMID 22623428]; KBTBD4 (BioGRID) [PMID 33417871]; LGALS9 (BioGRID) [PMID 31995728]; LIG4 (BioGRID) [PMID 22990118]; LMNA (BioGRID) [PMID 22412018]; LRRK2 (IntAct/BioGRID) [PMID 31046837]; LTA4H (BioGRID) [PMID 26344197]; MAPK13 (IntAct) [PMID 19135240]; MAX (BIND) [PMID 12808131]; MCC (IntAct) [PMID 17353931]; MCM2 (BioGRID) [PMID 25963833]; MDC1 (BioGRID) [PMID 22990118]; MMGT1 (BioGRID) [PMID 27342126]; MOV10 (BioGRID) [PMID 22658674]; MSN (BioGRID) [PMID 26344197]; MTAP (BioGRID) [PMID 26344197].
TAGLN2 interacts with MTHFD1L (BioGRID) [PMID 26344197]; MYC (BIND/BioGRID) [PMID 12808131, 36424410]; NAA40 (BioGRID) [PMID 33916271]; NAXD (BioGRID) [PMID 26344197]; NME2 (BioGRID) [PMID 26344197]; NR2C2 (BioGRID) [PMID 30463901]; NSD2 (BioGRID) [PMID 31248990]; NUDCD1 (IntAct) [PMID 29021621]; NUDCD2 (BioGRID) [PMID 32665550]; NUP43 (IntAct/BioGRID) [PMID 24981860]; NUTF2 (BioGRID) [PMID 26344197]; NXF1 (BioGRID) [PMID 22658674]; OBSL1 (BioGRID) [PMID 24711643]; PARP1 (BioGRID) [PMID 35013556]; PCBP1 (BioGRID) [PMID 35102251]; PCDH7 (BioGRID) [PMID 36762613]; PDIA3 (BioGRID) [PMID 26344197]; PEDS1 (BioGRID) [PMID 26344197]; PEDS1-UBE2V1 (BioGRID) [PMID 26344197]; PER2 (IntAct/BioGRID) [PMID 26496610, 35122331]; PGAM1 (BioGRID) [PMID 26344197]; PGK1 (BioGRID) [PMID 26344197]; PHB1 (BioGRID) [PMID 26344197]; PHLPP1 (BioGRID) [PMID 33397691]; PIAS1 (BioGRID) [PMID 34537242].
TAGLN2 interacts with PIH1D1 (BioGRID) [PMID 28515276]; PIN1 (BioGRID) [PMID 26344197]; PINX1 (IntAct) [PMID 17353931]; PITPNB (BioGRID) [PMID 35831314]; PLEKHA4 (BioGRID) [PMID 31091453]; PLS3 (BioGRID) [PMID 26344197]; PMP2 (BioGRID) [PMID 26344197]; PPIA (BioGRID) [PMID 22939629]; PPIL3 (BioGRID) [PMID 26344197]; PRDX6 (BioGRID) [PMID 35831314]; PRKN (BioGRID) [PMID 32929329, 35256949]; PSAT1 (BioGRID) [PMID 26344197]; PSMA5 (BioGRID) [PMID 34831298]; PSMD6 (IntAct) [PMID 17353931]; RAB10 (BioGRID) [PMID 26344197]; RAB11A (BioGRID) [PMID 37232246]; RAB25 (BioGRID) [PMID 37232246]; RAE1 (BioGRID) [PMID 26344197]; RAF1 (BioGRID) [PMID 36244648]; RDX (BioGRID) [PMID 26344197]; RICTOR (BioGRID) [PMID 35973513]; RPA1 (BioGRID) [PMID 24332808]; RPA2 (BioGRID) [PMID 24332808]; RPA3 (BioGRID) [PMID 24332808]; SLC33A1 (IntAct/BioGRID) [PMID 26496610].
TAGLN2 interacts with SMN1 (IntAct) [PMID 32814053]; SMN2 (IntAct) [PMID 32814053]; SNCA (BioGRID) [PMID 36634849]; SNRPF (BioGRID) [PMID 22939629]; SNX12 (BioGRID) [PMID 26344197]; SNX3 (BioGRID) [PMID 26344197]; SOD1 (IntAct/BioGRID) [PMID 26344197, 29128334]; SOS2 (IntAct/BioGRID) [PMID 32203420]; SOX2 (BioGRID) [PMID 34732716]; SPR (BioGRID) [PMID 26344197]; SQSTM1 (BioGRID) [PMID 33545068]; STAU1 (BioGRID) [PMID 36232890]; STIP1 (BioGRID) [PMID 26344197]; SUMO2 (BioGRID) [PMID 32786267]; SUMO3 (BioGRID) [PMID 26344197]; TAF1 (BIND) [PMID 12808131]; TAGLN3 (IntAct/BioGRID) [PMID 26344197, 28514442, 33961781]; TES (BioGRID) [PMID 28378594]; TEX101 (IntAct/BioGRID) [PMID 30097533]; TGOLN2 (BioGRID) [PMID 35696571]; TIGD6 (IntAct/BioGRID) [PMID 26496610]; TIPARP (BioGRID) [PMID 35439318]; TKT (BioGRID) [PMID 26344197]; TKTL2 (BioGRID) [PMID 26344197]; TNIP2 (BioGRID) [PMID 27609421].
TAGLN2 interacts with TOMM40 (BioGRID) [PMID 22939629]; TRAF6 (IntAct) [PMID 17353931]; TRIM24 (IntAct/BioGRID) [PMID 24981860]; TRIM25 (BioGRID) [PMID 29117863]; TRIM67 (BioGRID) [PMID 36215168]; TXN (BioGRID) [PMID 26344197]; TXNDC16 (IntAct/BioGRID) [PMID 22119785]; U2AF2 (BioGRID) [PMID 26641092]; UBE2C (BioGRID) [PMID 26344197]; UBE2V1 (BioGRID) [PMID 26344197]; UBQLN2 (BioGRID) [PMID 33277362]; UCHL3 (BioGRID) [PMID 26344197]; UFC1 (BioGRID) [PMID 26344197]; USP1 (IntAct/BioGRID) [PMID 19615732]; VCAM1 (IntAct/BioGRID) [PMID 19738201, 22623428]; VCP (BioGRID) [PMID 35562734]; VHL (IntAct/BioGRID) [PMID 17353931]; VIRMA (BioGRID) [PMID 29507755]; VSIG8 (BioGRID) [PMID 33961781]; WWP2 (BioGRID) [PMID 31048545]; YKT6 (BioGRID) [PMID 26344197]; YWHAB (BioGRID) [PMID 35271311]; ZFP36L2 (BioGRID) [PMID 29449217]; ZNRD2 (BioGRID) [PMID 22939629].